kynureninase activity
Danio rerio, Gene Ontology annotations

Catalysis of the reaction: L-kynurenine + H2O = anthranilate + L-alanine + H+. Also acts on 3'-hydroxykynurenine and some other (3-arylcarbonyl)- alanines.

Identifier: GO:0030429
Parent terms: is a hydrolase activity, acting on carbon-carbon bonds, in ketonic substances
Aspect: molecular function
Evidence codes: IBA biological aspect of ancestor; IEA electronic annotation

Genes annotated directly (1):
- kynu (kynureninase): enables, IEA; IBA
